Organism: Homo sapiens
Source: Harmonizome dataset TargetScan Predicted Nonconserved microRNA Targets
Set type: microRNA
Association: target gene-microRNA associations predicted using nonconserved miRNA seed sequences
Measurement: association by computational motif search

Genes (661):
RHOA, NSD2, NCAPH, NBN, FBXL17, LRRFIP1, PCP4, MS4A2, GNRHR, ZNF473, ZNF662, TRPM3, ZNF586, RNF180, RNASE9, DEFA5, NPL, FCRL3, MSL3, CD1D, LYN, ALDH9A1, MOCS2, RNASEH2B, BTLA,
SLC17A2, TMEM165, SDF2, PSMC5, KRTAP22-2, MRPS21, MRPL34, FAM163B, PTGDR2, DAP, PREPL, KPRP, TMEM139, FAM151B, SIX1, FIZ1, LRIT1, ASB2, SMCHD1, DIRC1, SSX4B, EDA2R, FANCD2OS, DRC8, ZC3H11A,
GATC, SH3BGR, TMEM182, JAGN1, CPNE6, F13A1, DDX18, GEMIN7, TMED4, KRT2, NPHS2, STAM, PALM2AKAP2, SSX1, SSX4, ELMOD3, CDH1, CDH23, ZDHHC2, PLN, RAB33B, ZNF665, BCAT1, CHMP7, PLCD4,
FAM184A, AGFG1, MCCC1, RNASE2, S100A2, ATP10D, ETV6, ADH4, FADD, SF1, TTC3, ZCCHC12, RSU1, DDX41, SIMC1, CD209, GPR84, REG1A, FAM186B, PBOV1, DUOX2, ZNF75A, PMF1, TBX19, CLEC4M,
ATXN1, PLA2G4C, HCCS, MON1B, RPS24, ZNF469, CXCR4, SLC30A3, RAE1, GOLGB1, LOC100506422, TMEM141, MXRA5, SSX7, CLLU1, ABCA3, KNG1, KDM3B, KAT6A, SLC35E3, MEAK7, SOX5, DGKB, FANCA, LCK,
CAPZB, TMEM116, USH1C, FBXO48, NDRG3, ZNF687, SPACA4, CEP104, RCC1L, LDLR, ABCG1, FMN1, PLEKHA5, ARSA, BCAS4, TRAPPC13, PARP9, FAM222B, NCAPG, PIAS3, GCKR, KALRN, PPP2R1B, DNAJB6, TMEM150C,
POT1, CRX, UMPS, SIGLEC1, LYRM7, MLLT3, SLC2A13, LCOR, GPNMB, POSTN, TSPAN31, SPATA2, SHROOM3, GPX6, C8orf88, LTF, SLC29A1, MAB21L2, POLG2, HEY2, MOG, MRPS23, SNRPGP15, GNB3, COCH,
SMPDL3B, CD84, TMEM214, CLBA1, PGLYRP4, GSTT2, CSRNP2, CACNB1, PRMT6, GBA2, GINS1, QSOX1, CD40LG, SLITRK2, RILPL1, TMPRSS3, ZNF470, SNRPG, MAPK13, TRIM44, TSHZ1, KATNB1, GNE, TBC1D30, KCNJ5,
PABPC4L, TRMT1L, KIF13B, INPP5K, AR, FJX1, B3GAT1, GSTT2B, PJA2, C2orf68, EPHA4, SSTR2, CCBE1, STK4, EPB41L5, STXBP5, OTUB2, MCHR1, FXYD4, ZFR2, UBE2N, VAT1L, COL9A3, INCA1, SH3BP2,
LRRK2, INTS5, RHOU, MICAL3, PIDD1, AIM2, ADRA1A, SLC8A1, SLCO5A1, SETD5, SFT2D3, UBXN10, SMCO4, MAPRE2, TBL2, LAPTM5, SLC16A2, AKT1, CKAP2, AFAP1L2, BEND4, TUBGCP3, GNA15, RHOT1, COG6,
TTC28, CLIC4, SYPL2, SFTPA2, ACTBL2, ITM2C, NYNRIN, SOX13, NEK6, TNFSF13, MYO16, DHFR2, ADGRG7, KIF3C, GPX3, TFR2, PEX19, ETV3L, MADD, IL18BP, RAB7A, LSAMP, GJA1, MAGEA9, FLII,
TAF9B, SLC25A28, YIPF3, FNBP1, TSHR, GAA, CTDNEP1, CTSD, GMPR, ELP5, TTC23, CLDN18, CLASP2, RASSF8, CALM3, GJA5, MAGEA9B, ARHGAP4, NTAQ1, ITPRIP, FRY, PLA2G4F, ACKR2, SPTBN1, ZBTB3,
RAB40B, TNFSF12-TNFSF13, GRB2, UBXN7, SYN1, PRR5L, AAR2, CARHSP1, PRR23A, CDH15, SRGAP2, NFATC3, TMEM250, SAMD9L, HK2, CDSN, MS4A3, HSF4, ZDHHC23, DSC2, SUMF1, SNAPC3, CORO6, KLHDC1, PRKG2,
DSC1, MORC4, ZFYVE27, ELMO1, RAPH1, UBE2D4, SNX30, ZNF384, SPOUT1, LDLRAD1, HCN4, AEN, KCNJ16, P2RX1, PM20D1, TTN, ARMC8, CARD18, EIF2AK1, LRRC38, TBR1, RRAS2, SEZ6L2, ZNF629, GALM,
JAG2, SLC2A5, CSN3, FBRSL1, DVL3, GFRAL, WFDC6, NOL3, STX6, ST3GAL1, CDC42, TRIM46, SARNP, KCNA4, AVPR2, KASH5, FIGNL2, ABL2, IFI44L, LCN15, DOCK3, SMIM9, XRCC3, SLC25A53, LILRA6,
OOSP2, CDH24, TAF5L, MTUS2, CCNL2, LHX2, CD300LD-AS1, P2RX4, RTL5, TLN2, MRPL10, LINC01205, PIK3R2, TMEM196, UBR2, TRIM5, TRIM35, NUTM2D, DCAF4L2, POU4F2, IL2RA, KYAT1, EXD2, ACOT2, HIF1AN,
NOTCH4, ACOT1, CFLAR, TPD52, IDE, PDIA3, RBL1, LRRC8C, CD300C, ENPP5, RAB3D, MAGI1, BTBD9, REG4, HDX, CREBRF, KIR2DL4, AFDN, RPH3AL, RUNX1, NPNT, PGLYRP3, RNF20, CCDC126, RPL36A,
ADAMTS17, SERPINB13, ENSA, MAT2A, CPSF2, PARP11, TMBIM1, SERP2, TRAPPC1, TMEM35A, UBQLNL, RBM15B, EIF4EBP2, POLM, PPL, GLRX, DLG2, TRIM29, MTCL2, SHISA7, CHST15, WLS, WDR91, MUCL3, PTPN13,
CKAP2L, ITGB3, ARL3, AICDA, ANKRD12, RABL3, HLA-E, CARF, NCAN, FOXN4, SETBP1, NDFIP1, FMO2, ZNF605, HPS4, SOX9, MLLT11, FEM1C, PTPRO, PSG7, HOPX, CNGA3, SSR1, ZNF440, NPTN,
HSP90AA1, DCAF7, BASP1, GSTA4, CBFA2T2, TNF, ADGRG1, SOWAHC, CXCL16, TMEM233, SUB1, SPATS2, SUMF2, RBM6, DDN, RITA1, EHBP1, TMEM218, IL18R1, TDRD1, SYNGR1, SPTB, HAUS3, MAP2K6, MLXIP,
ANKRD45, LZTFL1, AKR1C1, DIRAS1, MX2, C6orf136, TSLIG3A, USB1, DNAJA3, GLUD1, TIGAR, NAIP, CYP27C1, INSIG1, USP22, CHST5, CHRNA5, ZNF251, CDC20B, METTL25B, HELZ, GRINA, ZNF2, ZNF80, ANAPC13,
C10orf62, APOBEC4, FNDC9, WDCP, GLUD2, AKR1C2, CNTNAP5, CHRNB4, EDEM1, FAM161B, NTRK3, CYFIP1, CNTN2, KIDINS220, PDS5B, UTY, SLC36A4, NABP2, PPARD, KLHL29, SERPINB8, USP6NL, CRNKL1, JUP, TNFAIP1,
AKAP6, PLEKHA8, PSG4, MAFB, WDR7, GLYAT, CCSER1, SCRN3, SLC17A7, ACO1, GCNT2, CACNG4, IPCEF1, RAB6A, AHCYL1, LHX3, ZNF37A, ZSCAN26, TSPAN5, C16orf46, ERCC6, DCX, RELA, SLK, KLHL17,
FBXO45, RAB6C, TERB2, RMDN3, ITPR2, PHF12, FOXI1, AGPAT3, RAB6D, MYO1A, MRPL45, ABHD17B, PAK2, ARF4, HRH4, RICTOR, PTBP2, NPTX1, EGLN1, CLCN6, NEURL1B, LRFN5, CHRNG, LOC154872, ADAMTS2,
SHB, COG1, AAK1, PAFAH1B2, BTN2A2, ETNK2, CENPN, MPIG6B, NUP62, CCR4, SPRR4, UBR5, TCHHL1, SMIM43, SF3B3, TM9SF3, ADAM22, ZNF407, CATSPERT, DNAJC5G, MALL, MAL2, ZNF569, KRTAP5-4, SGCZ,
SIX3, MDC1, SLC66A1LP, FGR, ANO5, TFDP1, UGDH, LRRC32, PRKACB, ATAT1, DIS3, TTC5, MAU2, VTI1A, APP, MGRN1, PLBD2, PSME3IP1, GNG12, ZNF333, CKM, KDM2B, DPF2, PLAC4, C1orf216,
STARD13, CXCL9, NETO1, OAS3, LYSMD4, UGT3A2, ANKRD54, TPM2, BBS4, TM9SF1, RIMS4

Gene list: hsa-miR-4644
Link: http://www.targetscan.org/cgi-bin/targetscan/vert_70/targetscan.cgi?mirg=hsa-miR-4644
